# TG(22:5(4Z,7Z,10Z,13Z,16Z)/18:0/18:4(6Z,9Z,12Z,15Z))

Organism: Homo sapiens
Source: Harmonizome dataset HMDB Metabolites of Enzymes
Set type: metabolite
Association: protein-metabolite associations by manual literature curation
Measurement: association by literature curation

Genes (34):
APOA1, APOA4, APOA5, APOB, APOC3, APOE, CD36, CEL, CES1, CETP, CPT1A, CPT1B, CPT2, DGAT1, DGAT2, LIPA, LIPC, LIPE, LIPF, LIPG, LPL, MGLL, MOGAT1, MOGAT2, MOGAT3,
MTTP, P4HB, PLB1, PNLIP, PNLIPRP1, PNLIPRP2, PNPLA3, PNPLA4, SLC27A1

Link: http://www.hmdb.ca/metabolites/HMDB54935
